Organism: Mus musculus
Source: miEAA, miRWalk GO mature

microRNAs (7):
- mmu-miR-30e-5p
- mmu-miR-324-3p
- mmu-miR-15a-5p
- mmu-miR-26a-5p
- mmu-miR-425-5p
- mmu-miR-758-3p
- mmu-miR-362-5p

microRNA set: GO0007091 mitotic metaphase anaphase transition
